# NICLOSAMIDE

Organism: Homo sapiens
Source: Probes & Drugs

Targets (50):
- KDR (kinase insert domain receptor): biochemical pActivity 4.64
- AURKA (aurora kinase A): biochemical pActivity 4.27
- ANO1 (anoctamin 1): cellular pActivity 7.55
- TSHR (thyroid stimulating hormone receptor): biochemical pActivity 6.15
- AMPC: biochemical pActivity 5.25
- THPO (thrombopoietin): biochemical pActivity 7.0
- LMNA (lamin A/C): biochemical pActivity 5.8
- FGFR1 (fibroblast growth factor receptor 1): biochemical pActivity 4.88
- PKM (pyruvate kinase M1/2): biochemical pActivity 5.5
- JAK2 (Janus kinase 2): biochemical pActivity 5.0
- FTL (ferritin light chain): biochemical pActivity 4.55
- PMP22 (peripheral myelin protein 22): biochemical pActivity 6.42
- RAB9A (RAB9A, member RAS oncogene family): biochemical pActivity 7.05
- LYN (LYN proto-oncogene, Src family tyrosine kinase): biochemical pActivity 4.62
- HTT (huntingtin): biochemical pActivity 6.1
- ADRA2A (adrenoceptor alpha 2A): cellular pActivity 5.82
- ALDH1A1 (aldehyde dehydrogenase 1 family member A1): biochemical pActivity 4.55
- KIT (KIT proto-oncogene, receptor tyrosine kinase): biochemical pActivity 4.56
- TEK (TEK receptor tyrosine kinase): biochemical pActivity 4.17
- MAOA (monoamine oxidase A): biochemical pActivity 4.6
- MTOR (mechanistic target of rapamycin kinase): cellular pActivity 5.8
- CYP3A4 (cytochrome P450 family 3 subfamily A member 4): biochemical pActivity 5.5
- CHRM1 (cholinergic receptor muscarinic 1): biochemical pActivity 6.94
- MAPT (microtubule associated protein tau): biochemical pActivity 5.3
- EGFR (epidermal growth factor receptor): biochemical pActivity 4.98
- REP: biochemical pActivity 4.4
- GDI1 (GDP dissociation inhibitor 1): biochemical pActivity 4.4
- BLM (BLM RecQ like helicase): biochemical pActivity 4.7
- AKT1 (AKT serine/threonine kinase 1): biochemical pActivity 4.23
- CYP1A2 (cytochrome P450 family 1 subfamily A member 2): biochemical pActivity 5.65
- CYP2D6 (cytochrome P450 family 2 subfamily D member 6 (gene/pseudogene)): biochemical pActivity 4.5
- TP53 (tumor protein p53): biochemical pActivity 5.9
- PHKA2 (phosphorylase kinase regulatory subunit alpha 2): biochemical pActivity 5.6
- KCNT1 (potassium sodium-activated channel subfamily T member 1): agonist; biochemical pActivity 5.54
- GSK3B (glycogen synthase kinase 3 beta): biochemical pActivity 4.11
- CYP2C9 (cytochrome P450 family 2 subfamily C member 9): biochemical pActivity 5.9
- MEN1 (menin 1): biochemical pActivity 5.28
- NFO: biochemical pActivity 4.95
- RORC (RAR related orphan receptor C): biochemical pActivity 5.4
- LEF: biochemical pActivity 6.45
- HIF1A (hypoxia inducible factor 1 subunit alpha): biochemical pActivity 5.65
- PDPK1 (3-phosphoinositide dependent protein kinase 1): biochemical pActivity 4.08
- STAT3 (signal transducer and activator of transcription 3): biochemical pActivity 5.71; cellular pActivity 6.64
- NPC1 (NPC intracellular cholesterol transporter 1): biochemical pActivity 7.3
- SRC (SRC proto-oncogene, non-receptor tyrosine kinase): biochemical pActivity 4.99
- SMN1 (survival of motor neuron 1, telomeric): biochemical pActivity 5.75
- GMNN (geminin DNA replication inhibitor): biochemical pActivity 6.5
- CYP2C19 (cytochrome P450 family 2 subfamily C member 19): biochemical pActivity 6.4
- KMT2A (lysine methyltransferase 2A): biochemical pActivity 5.28
- CHRM2 (cholinergic receptor muscarinic 2): cellular pActivity 5.85
